Factor: KLF5 (KLF transcription factor 5) (part 2 of 7)
Species: Homo sapiens
Database: GTRD 20.06
Method: at least one ChIP-seq meta-cluster of the factor in the promoter, -1000 to +100 bp from the transcription start site

Bound genes, continued:
C17orf100, C17orf107, C17orf113, C17orf114, C17orf58, C17orf67, C17orf75, C18orf32, C18orf54, C19orf12, C19orf25, C19orf33, C19orf38, C19orf44, C19orf47, C19orf48P, C19orf53, C19orf73, C19orf81, C1D, C1GALT1, C1GALT1C1, C1orf116, C1orf122, C1orf159,
C1orf167, C1orf174, C1orf185, C1orf198, C1orf21, C1orf21-DT, C1orf210, C1orf216, C1orf220, C1orf226, C1orf35, C1orf50, C1orf52, C1orf53, C1orf56, C1orf74, C1QBP, C1QL1, C1QL4, C1QTNF1, C1QTNF6, C1RL, C1RL-AS1, C1S, C2,
C20orf141, C20orf144, C20orf204, C20orf96, C21orf58, C21orf91, C22orf23, C22orf39, C22orf46P, C2CD2, C2CD2L, C2CD3, C2CD4A, C2CD4C, C2CD5, C2orf15, C2orf42, C2orf68, C2orf69, C2orf72, C2orf76, C2orf92, C3, C3orf38, C3orf52,
C3orf70, C4BPB, C4orf33, C4orf36, C4orf46, C5AR1, C5orf15, C5orf22, C5orf24, C5orf34, C5orf52, C5orf63, C6orf118, C6orf120, C6orf132, C6orf136, C6orf141, C6orf15, C6orf47, C6orf52, C6orf62, C6orf89, C7orf25, C7orf57, C8G,
C8orf33, C8orf34, C8orf44, C8orf58, C8orf76, C8orf82, C8orf88, C9, C9orf152, C9orf163, C9orf40, C9orf43, C9orf72, C9orf78, C9orf85, CA11, CA12, CA13, CA14, CA2, CA5B, CA5BP1, CA8, CA9, CAAP1,
CAB39, CAB39L, CABCOCO1, CABIN1, CABLES1, CABLES2, CABP1, CABP1-DT, CABP4, CABYR, CACFD1, CACHD1, CACNA1A, CACNA1D, CACNA1E, CACNA1G, CACNA1G-AS1, CACNA1H, CACNA2D1, CACNA2D3, CACNA2D4, CACNB1, CACNB2, CACNB3, CACNG2,
CACNG4, CACNG6, CACNG7, CACNG8, CACTIN, CACTIN-AS1, CACUL1, CACYBP, CAD, CADM1, CADM4, CADPS, CADPS2, CAGE1, CALB1, CALB2, CALCOCO1, CALCOCO2, CALD1, CALHM2, CALHM3, CALHM5, CALM1, CALM2, CALM3,
CALML4, CALR, CALR3, CALU, CALY, CAMK1, CAMK1D, CAMK2B, CAMK2D, CAMK2G, CAMK2N1, CAMK2N2, CAMK4, CAMKK1, CAMKK2, CAMKMT, CAMLG, CAMP, CAMSAP1, CAMSAP2, CAMSAP3, CAMTA1, CAMTA2, CAND1, CAND2,
CANT1, CANX, CAP1, CAP2, CAPG, CAPN1, CAPN1-AS1, CAPN10, CAPN10-DT, CAPN12, CAPN13, CAPN14, CAPN15, CAPN2, CAPN5, CAPN7, CAPN8, CAPN9, CAPNS1, CAPNS2, CAPRIN1, CAPRIN2, CAPS, CAPS2, CAPZA1,
CAPZA2, CAPZB, CARD10, CARD14, CARD16, CARD19, CARD8, CARD8-AS1, CARHSP1, CARHSP1-DT, CARM1, CARMIL1, CARMIL2, CARNMT1, CARNS1, CARS1, CARS2, CASC11, CASC2, CASC3, CASC9, CASD1, CASK, CASKIN2, CASP10,
CASP1P2, CASP2, CASP3, CASP4, CASP4LP, CASP6, CASP7, CASP8, CASP8AP2, CASP9, CAST, CASTOR1, CASTOR2, CASTOR3P, CASZ1, CAT, CATIP, CATIP-AS1, CATSPER1, CATSPER2P1, CATSPERD, CATSPERE, CATSPERG, CATSPERQ, CAV1,
CAV2, CAV2-DT, CAVIN2, CAVIN3, CBARP, CBFA2T2, CBFA2T3, CBFB, CBL, CBLB, CBLC, CBLL1, CBLL1-AS1, CBLN1, CBLN3, CBR1, CBR3-AS1, CBR4, CBX1, CBX2, CBX3, CBX3P2, CBX4, CBX5, CBX6,
CBX7, CBX8, CBY1, CC2D1A, CC2D1B, CC2D2A, CC2D2B, CCAR1, CCAR2, CCBE1, CCDC102B, CCDC106, CCDC107, CCDC110, CCDC112, CCDC12, CCDC120, CCDC121, CCDC122, CCDC124, CCDC125, CCDC126, CCDC127, CCDC13, CCDC134,
CCDC136, CCDC137, CCDC138, CCDC14, CCDC142, CCDC146, CCDC148, CCDC15, CCDC150, CCDC157, CCDC159, CCDC162P, CCDC163, CCDC167, CCDC169, CCDC169-SOHLH2, CCDC170, CCDC171, CCDC174, CCDC177, CCDC178, CCDC18, CCDC183, CCDC183-AS1, CCDC186,
CCDC187, CCDC190, CCDC191, CCDC192, CCDC22, CCDC24, CCDC25, CCDC28A, CCDC28A-AS1, CCDC28B, CCDC3, CCDC30, CCDC32, CCDC33, CCDC38, CCDC39-AS1, CCDC40, CCDC42, CCDC43, CCDC47, CCDC50, CCDC51, CCDC57, CCDC59, CCDC6,
CCDC61, CCDC62, CCDC66, CCDC68, CCDC69, CCDC7, CCDC71, CCDC71L, CCDC74A, CCDC74BP1, CCDC77, CCDC78, CCDC8, CCDC80, CCDC82, CCDC83, CCDC85A, CCDC85C, CCDC86, CCDC87, CCDC88A, CCDC88B, CCDC88C, CCDC88C-DT, CCDC89,
CCDC9, CCDC90B, CCDC91, CCDC92, CCDC92B, CCDC93, CCDC97, CCDC9B, CCHCR1, CCK, CCL15, CCL20, CCL24, CCL26, CCL27, CCL28, CCL4, CCM2, CCM2L, CCN1, CCN2, CCN3, CCN5, CCNA1, CCNA2,
CCNB1, CCNB1IP1, CCNB2, CCNB3, CCNC, CCND1, CCND2, CCND2-AS1, CCND3, CCNDBP1, CCNE1, CCNE2, CCNF, CCNG1, CCNG2, CCNH, CCNI, CCNI2, CCNJ, CCNJL, CCNK, CCNL1, CCNL2, CCNO, CCNO-DT,
CCNP, CCNQ, CCNT1, CCNT2, CCNY, CCNYL1, CCNYL7, CCPG1, CCR10, CCR3, CCR5AS, CCR7, CCRL2, CCS, CCSAP, CCSER1, CCSER2, CCT2, CCT3, CCT4, CCT5, CCT6A, CCT6B, CCT6P1, CCT6P3,
CCT7, CCT8, CCZ1, CCZ1B, CCZ1P1, CD101-AS1, CD109, CD109-AS1, CD151, CD164, CD164L2, CD19, CD200, CD22, CD24, CD27-AS1, CD274, CD276, CD28, CD2AP, CD2BP2, CD300LD-AS1, CD300LG, CD320, CD36,
CD37, CD40, CD44, CD46, CD46P1, CD47, CD55, CD58, CD59, CD63, CD63-AS1, CD68, CD72, CD80, CD81, CD81-AS1, CD82, CD83, CD8A, CD9, CD99, CD99L2, CD99P1, CDA, CDADC1,
CDAN1, CDC123, CDC14A, CDC14B, CDC16, CDC20, CDC20-DT, CDC20B, CDC20P1, CDC23, CDC25A, CDC25B, CDC25C, CDC26, CDC27, CDC34, CDC37, CDC37L1, CDC37L1-DT, CDC40, CDC42, CDC42BPA, CDC42BPB, CDC42BPG, CDC42EP1,
CDC42EP2, CDC42EP3, CDC42EP4, CDC42EP5, CDC42SE1, CDC42SE2, CDC45, CDC50A, CDC50B, CDC5L, CDC6, CDC7, CDC73, CDCA2, CDCA3, CDCA4, CDCA5, CDCA7, CDCA7L, CDCA8, CDCP1, CDH1, CDH11, CDH13-AS2, CDH15,
CDH17, CDH2, CDH23-AS1, CDH24, CDH26, CDH3, CDH3-AS1, CDH5, CDHR1, CDHR2, CDHR3, CDHR5, CDIN1, CDIP1, CDIPT, CDIPTOSP, CDK1, CDK10, CDK11A, CDK11B, CDK12, CDK13, CDK14, CDK15, CDK16,
CDK17, CDK18, CDK19, CDK2, CDK20, CDK2AP1, CDK2AP2, CDK4, CDK5, CDK5R1, CDK5R2, CDK5RAP1, CDK5RAP2, CDK5RAP3, CDK6, CDK6-AS1, CDK7, CDK8, CDK9, CDKL1, CDKL2, CDKL3, CDKL4, CDKL5, CDKN1A,
CDKN1B, CDKN1C, CDKN2A, CDKN2AIP, CDKN2B, CDKN2B-AS1, CDKN2C, CDKN2D, CDKN3, CDNF, CDON, CDPF1, CDR2, CDR2-DT, CDR2L, CDRT15P3, CDS1, CDS2, CDT1, CDV3, CDX1, CDX2, CDYL, CDYL-AS1, CDYL2,
CEACAM1, CEACAM16, CEACAM16-AS1, CEACAM19, CEACAM5, CEACAM6, CEACAM7, CEBPA, CEBPA-DT, CEBPB, CEBPB-AS1, CEBPG, CEBPZ, CEBPZOS, CECR2, CECR3, CELF1, CELF2, CELF3, CELF4, CELF5, CELF6, CELSR1, CELSR2, CELSR3,
CEMIP, CEMIP2, CEMP1, CENATAC, CEND1, CENPA, CENPB, CENPBD1P, CENPC, CENPE, CENPF, CENPH, CENPI, CENPL, CENPM, CENPN, CENPO, CENPP, CENPQ, CENPS, CENPS-CORT, CENPT, CENPU, CENPV, CENPW,
CENPX, CEP104, CEP112, CEP120, CEP126, CEP128, CEP131, CEP135, CEP15, CEP152, CEP162, CEP164, CEP170, CEP170B, CEP19, CEP192, CEP20, CEP250, CEP290, CEP295, CEP350, CEP41, CEP43, CEP44, CEP55,
CEP57, CEP57L1, CEP63, CEP68, CEP70, CEP72, CEP76, CEP78, CEP83, CEP83-DT, CEP85, CEP85L, CEP89, CEP95, CEPT1, CERCAM, CERK, CERKL, CEROX1, CERS2, CERS4, CERS5, CERS6, CERT1, CES2,
CES4A, CES5A, CETN2, CETN3, CETN3-AS1, CFAP107, CFAP119, CFAP144, CFAP184, CFAP20, CFAP206, CFAP20DC, CFAP210, CFAP221, CFAP251, CFAP263, CFAP276, CFAP298, CFAP298-TCP10L, CFAP300, CFAP36, CFAP410, CFAP418, CFAP418-AS1, CFAP43,
CFAP45, CFAP46, CFAP52, CFAP53, CFAP54, CFAP57, CFAP58, CFAP58-DT, CFAP65-AS1, CFAP68, CFAP69, CFAP70, CFAP73, CFAP74, CFAP77, CFAP90, CFAP91, CFAP92, CFAP95, CFAP95-DT, CFAP96, CFAP97, CFAP97D1, CFAP99, CFB,
CFD, CFDP1, CFI, CFL1, CFL1P1, CFL2, CFLAR, CFLAR-AS1, CGAS, CGB7, CGGBP1, CGN, CGNL1, CGREF1, CGRRF1, CH25H, CHAC1, CHAD, CHADL, CHAF1A, CHAF1B, CHAMP1, CHAT, CHCHD1, CHCHD10,
CHCHD2, CHCHD2P1, CHCHD3, CHCHD4, CHCHD5, CHCHD6, CHCHD7, CHCT1, CHD1, CHD1L, CHD2, CHD3, CHD4, CHD5, CHD6, CHD7, CHD8, CHD9, CHDH, CHEK1, CHEK2, CHERP, CHFR, CHGA, CHIC2,
CHID1, CHILL1, CHIT1, CHKA, CHKB, CHKB-CPT1B, CHKB-DT, CHLSN, CHM, CHML, CHMP1A, CHMP1B, CHMP1B2P, CHMP2A, CHMP3, CHMP4A, CHMP4B, CHMP4C, CHMP5, CHMP6, CHMP7, CHN1, CHN2, CHORDC1, CHP1,
CHP2, CHPF, CHPF2, CHPT1, CHRAC1, CHRD, CHRM1, CHRM1-AS1, CHRM3, CHRNA3, CHRNA4, CHRNA5, CHRNA7, CHRNB1, CHRNB4, CHRNE, CHRNG, CHROMR, CHST10, CHST11, CHST12, CHST13, CHST14, CHST15, CHST7,
CHST8, CHSY1, CHSY3, CHTF18, CHTF8, CHTOP, CHUK, CHURC1, CHURC1-FNTB, CIAO1, CIAO2A, CIAO2B, CIAO3, CIAPIN1, CIART, CIB1, CIB2, CIB4, CIBAR1, CIBAR1-DT, CIC, CIDEB, CIDEC, CIDECP1, CIITA,
CILK1, CILP2, CIMAP1B, CIMIP1, CIMIP2C, CIMIP5, CIMIP6, CINP, CIP2A, CIPC, CIRBP, CIRBP-AS1, CIROZ, CIRSR, CISD1, CISD2, CISD3, CISH, CISTR, CIT, CITED1, CITED2, CITED4, CIZ1, CKAP2,
CKAP2-DT, CKAP2L, CKAP4, CKAP5, CKB, CKLF, CKLF-CMTM1, CKMT2, CKMT2-AS1, CKS1B, CKS2, CLASP1, CLASP2, CLASRP, CLBA1, CLCC1, CLCF1, CLCN2, CLCN3, CLCN4, CLCN5, CLCN6, CLCN7, CLCNKA, CLCNKB,
CLDN1, CLDN11, CLDN12, CLDN14-AS1, CLDN16, CLDN19, CLDN2, CLDN23, CLDN3, CLDN4, CLDN6, CLDN7, CLDN8, CLDN9, CLDND1, CLDND2, CLEC16A, CLEC2A, CLEC2D, CLEC4GP1, CLEC4OP, CLEC9A, CLGN, CLHC1, CLIC1,
CLIC3, CLIC4, CLINT1, CLIP1, CLIP2, CLIP4, CLK1, CLK2, CLK3, CLK4, CLMB, CLMN, CLN3, CLN5, CLN6, CLN8, CLN8-AS1, CLNK, CLNS1A, CLOCK, CLP1, CLPB, CLPP, CLPSL2, CLPTM1,
CLPTM1L, CLPX, CLRN3, CLSPN, CLSTN1, CLSTN3, CLTA, CLTB, CLTC, CLTCL1, CLU, CLUH, CLUHP3, CLUL1, CLVS2, CLYBL, CMAS, CMBL, CMC1, CMC2, CMC4, CMIP, CMKLR2, CMPK1, CMPK1P2,
CMPK2, CMTM3, CMTM4, CMTM7, CMTR1, CMTR2, CNBD2, CNBP, CNDP2, CNEP1R1, CNGA1, CNGA4, CNGB1, CNIH1, CNIH2, CNIH3, CNIH3-AS2, CNIH4, CNKSR1, CNKSR3, CNN1, CNN2, CNN3, CNNM2, CNNM3,
CNNM4, CNOT1, CNOT10, CNOT11, CNOT12, CNOT2, CNOT3, CNOT4, CNOT6, CNOT6L, CNOT7, CNOT8, CNOT9, CNP, CNPPD1, CNPY1, CNPY2, CNPY3, CNPY4, CNR1, CNRIP1, CNST, CNTD1, CNTLN, CNTN1,
CNTN2, CNTNAP1, CNTNAP2, CNTRL, CNTROB, COA1, COA3, COA4, COA5, COA6, COA6-AS1, COA7, COA8, COASY, COBL, COBLL1, COCH, COG1, COG2, COG3, COG4, COG5, COG6, COG7, COG8,
COIL, COL12A1, COL13A1, COL15A1, COL16A1, COL17A1, COL18A1, COL18A1-AS2, COL19A1, COL1A1, COL21A1, COL22A1, COL24A1, COL25A1, COL25A1-DT, COL27A1, COL2A1, COL4A2, COL4A2-AS1, COL4A3, COL4A4, COL4A5, COL4A6, COL5A1, COL5A3,
COL6A1, COL6A2, COL6A4P1, COL6A5, COL7A1, COL8A1, COL8A2, COL9A2, COL9A3, COLCA1, COLEC11, COLGALT1, COMMD1, COMMD10, COMMD2, COMMD3, COMMD3-BMI1, COMMD4, COMMD5, COMMD6, COMMD7, COMMD8, COMMD9, COMT, COMTD1,
COP1, COPA, COPB1, COPB2, COPB2-DT, COPE, COPG1, COPG2, COPRS, COPS2, COPS3, COPS4, COPS5, COPS6, COPS7A, COPS7B, COPS8, COPS8-DT, COPS9, COPZ1, COPZ2, COQ10A, COQ10B, COQ2, COQ3,
COQ4, COQ5, COQ6, COQ7, COQ7-DT, COQ8A, COQ8B, COQ9, CORO1A, CORO1B, CORO1C, CORO2A, CORO2B, CORO6, CORO7, CORO7-PAM16, COSMOC, COTL1, COX10, COX10-DT, COX11, COX14, COX15, COX16, COX17,
COX18, COX19, COX20, COX4I1, COX5A, COX5B, COX6A1, COX6B1, COX6B1P6, COX6B2, COX6C, COX6CP18, COX7A2, COX7A2L, COX7B, COX7C, COX8A, COXFA4, COXFA4L2, COXFA4L3, CP, CPA4, CPA6, CPAMD8, CPAP,
CPB2-AS1, CPD, CPE, CPEB1, CPEB1-AS1, CPEB2, CPEB2-DT, CPEB3, CPEB4, CPED1, CPLANE1, CPLANE2, CPLX1, CPLX2, CPLX3, CPM, CPNE1, CPNE2, CPNE3, CPNE5, CPNE7, CPNE8, CPNE9, CPOX, CPPED1,
CPQ, CPS1, CPSF1, CPSF2, CPSF3, CPSF4, CPSF4L, CPSF6, CPSF7, CPT1A, CPT1C, CPT2, CPTP, CPVL, CPZ, CR1L, CR2, CR559946.1, CRABP2, CRACD, CRACDL, CRACR2A, CRACR2B, CRADD, CRADD-AS1,
CRAMP1, CRAT, CRB2, CRB3, CRBN, CRCP, CREB1, CREB3, CREB3L1, CREB3L2, CREB3L2-AS1, CREB3L3, CREB3L4, CREB5, CREBBP, CREBL2, CREBRF, CREBZF, CREG1, CRELD1, CRELD2, CREM, CRHR1, CRIM1, CRIM1-DT,
CRIP1, CRIP2, CRIPT, CRISPLD1, CRISPLD2, CRK, CRKL, CRLF1, CRLF2, CRLF3, CRLS1, CRNKL1, CROCC, CROCC2, CROCCP2, CROCCP3, CROT, CRPPA, CRPPA-AS1, CRTAC1, CRTAM, CRTAP, CRTC1, CRTC2, CRTC3,
CRTC3-AS1, CRX, CRY1, CRY2, CRYAB, CRYBA2, CRYBB1, CRYBB2P1, CRYBG1, CRYBG2, CRYBG3, CRYGEP, CRYGN, CRYL1, CRYM, CRYZ, CRYZL1, CRYZL2P, CRYZL2P-SEC16B, CS, CSAD, CSDE1, CSE1L, CSE1L-DT, CSF1,
CSF1R, CSF2, CSF2RA, CSF2RB, CSGALNACT1, CSGALNACT2, CSGALNACT2-DT, CSK, CSKMT, CSNK1A1, CSNK1D, CSNK1E, CSNK1G1, CSNK1G2, CSNK1G2-AS1, CSNK1G3, CSNK2A1, CSNK2A2, CSNK2B, CSPG4, CSPG4P13, CSPG5, CSPP1, CSRNP1, CSRNP2,
CSRP1, CSRP1-AS1, CSRP2, CST2, CST3, CST4, CST5, CST6, CST9LP2, CSTA, CSTB, CSTBP1, CSTF1, CSTF2, CSTF2T, CSTF3, CSTF3-DT, CSTPP1, CT62, CT66, CT75, CT83, CTB-30L5.1, CTBP1, CTBP1-AS,
CTBP1-DT, CTBP2, CTBS, CTC1, CTCF, CTDNEP1, CTDP1, CTDP1-DT, CTDSP1, CTDSP2, CTDSPL, CTDSPL2, CTF1, CTF2P, CTH, CTHRC1, CTIF, CTNNA1, CTNNA1-AS1, CTNNAL1, CTNNB1, CTNNBIP1, CTNNBL1, CTNND1, CTNS,
CTPS1, CTPS2, CTR9, CTSA, CTSB, CTSC, CTSD, CTSE, CTSF, CTSH, CTSL, CTSO, CTSV, CTSZ, CTTN, CTTNBP2, CTTNBP2NL, CTU1, CTU2, CTXN1, CTXND2, CUEDC1, CUEDC2, CUL1, CUL2,
CUL3, CUL4A, CUL4B, CUL5, CUL7, CUL9, CUTA, CUTC, CUX1, CWC15, CWC22, CWC25, CWC27, CWF19L1, CWF19L2, CX3CL1, CXADR, CXCL1, CXCL12, CXCL14, CXCL16, CXCL2, CXCL3, CXCL8, CXCR1,
CXCR4, CXorf38, CXorf58, CXXC1, CXXC4, CXXC4-AS1, CXXC5, CXXC5-AS1, CYB561, CYB561A3, CYB561D1, CYB561D2, CYB5A, CYB5B, CYB5D1, CYB5D2, CYB5R1, CYB5R2, CYB5R3, CYB5R4, CYB5R5, CYBA, CYBC1, CYBRD1, CYC1,
CYCS, CYFIP1, CYFIP2, CYGB, CYLD, CYP11A1, CYP1A1, CYP1B1, CYP1B1-AS1, CYP20A1, CYP24A1, CYP26A1, CYP26B1, CYP27A1, CYP27B1, CYP2C18, CYP2D6, CYP2E1, CYP2J2, CYP2R1, CYP2S1, CYP2U1, CYP2W1, CYP39A1, CYP3A5,
CYP46A1, CYP4B1, CYP4F11, CYP4F12, CYP4F3, CYP4F8, CYP4V2, CYP4X1, CYP51A1, CYP51A1-AS1, CYREN, CYRIA, CYRIB, CYS1, CYSRT1, CYSTM1, CYTH1, CYTH2, CYTH3, CZIB, CZIB-DT, D2HGDH, DAAM1, DAAM2, DAB1,
DAB2, DAB2IP, DACH1, DACH2, DACT1, DACT3, DACT3-AS1, DAD1, DAG1, DAGLA, DAGLB, DALRD3, DANCR, DANT2, DAP, DAP3, DAPK1, DAPK2, DAPK3, DAPP1, DARS1, DARS1-AS1, DARS2, DAXX, DAZAP1,
DAZAP2, DBF4, DBF4B, DBI, DBIL5P, DBN1, DBNDD1, DBNDD2, DBNL, DBP, DBR1, DBT, DBX2, DCAF1, DCAF11, DCAF13, DCAF15, DCAF16, DCAF17, DCAF4, DCAF5, DCAF6, DCAF7, DCAF8, DCAF8-DT,
DCAKD, DCBLD1, DCBLD2, DCDC1, DCDC2, DCK, DCLK1, DCLK2, DCLRE1A, DCLRE1B, DCLRE1C, DCP1A, DCP1B, DCP2, DCPH1, DCPS, DCTD, DCTN1, DCTN1-AS1, DCTN2, DCTN4, DCTN5, DCTN6, DCTN6-DT, DCTPP1,
DCUN1D2, DCUN1D3, DCUN1D4, DCUN1D5, DCXR, DCXR-DT, DDA1, DDAH1, DDAH2, DDB1, DDB2, DDC, DDC-AS1, DDHD1, DDHD1-DT, DDHD2, DDI2, DDIAS, DDIT3, DDIT4, DDIT4-AS1, DDN, DDOST, DDR1, DDR2,
DDRGK1, DDX1, DDX10, DDX11, DDX11-AS1, DDX11L10, DDX17, DDX18, DDX19A, DDX19A-DT, DDX19B, DDX21, DDX23, DDX24, DDX27, DDX31, DDX39A, DDX39B, DDX39B-AS1, DDX3X, DDX3Y, DDX41, DDX42, DDX43, DDX46,
DDX47, DDX49, DDX5, DDX50, DDX51, DDX52, DDX54, DDX55, DDX56, DDX59, DDX59-AS1, DDX6, DDX60L, DEAF1, DECR1, DECR2, DEDD, DEDD2, DEF6, DEF8, DEGS1, DEGS2, DEK, DELE1, DELEC1,
DEMA1, DENND10, DENND1A, DENND1B, DENND1C, DENND2B, DENND2C, DENND2D, DENND3, DENND3-AS1, DENND4A, DENND4B, DENND4C, DENND5A, DENND5B, DENND5B-AS1, DENND6A, DENND6A-DT, DENND6B, DENR, DEPDC1, DEPDC4, DEPDC5, DEPDC7, DEPP1,
DEPTOR, DERA, DERL1, DERL2, DERL3, DESI1, DESI2, DET1, DEXI, DFFA, DFFB, DGAT1, DGAT2, DGAT2-DT, DGCR2, DGCR5-1, DGCR6L, DGCR8, DGKA, DGKD, DGKE, DGKH, DGKQ, DGKZ, DGLUCY,
DGUOK, DGUOK-AS1, DHCR24, DHCR7, DHCR7-DT, DHDDS, DHDH, DHFR, DHFR2, DHODH, DHPS, DHRS1, DHRS11, DHRS12, DHRS13, DHRS3, DHRS4, DHRS4-AS1, DHRS4L1, DHRS4L2, DHRS7, DHTKD1, DHX15, DHX16, DHX29,
DHX30, DHX32, DHX33, DHX34, DHX35, DHX36, DHX37, DHX38, DHX40, DHX57, DHX58, DHX8, DHX9, DIABLO, DIAPH1, DIAPH1-AS1, DIAPH2-AS1, DIAPH3, DICER1, DICER1-AS1, DIDO1, DIMT1, DIO2, DIP2A, DIP2B,
DIP2C, DIPK1A, DIPK1B, DIPK2A, DIRAS2, DIRC3, DIS3, DIS3L, DIS3L-AS1, DIS3L2, DISC1, DISP2, DISP3, DIXDC1, DKC1, DKFZP434A062, DKK1, DKK3, DKKL1, DLAT, DLC1, DLD, DLEC1, DLEU2, DLG1,
DLG1-AS1, DLG2, DLG3, DLG3-AS1, DLG4, DLG5, DLGAP1-AS6, DLGAP4, DLGAP4-AS1, DLGAP5, DLK2, DLL1, DLL4, DLST, DLX1, DLX2, DLX2-DT, DLX3, DLX4, DLX5, DLX6, DMAC2, DMAC2L, DMAP1, DMC1,
DMD, DMGDH, DMKN, DMPK, DMRT2, DMTF1, DMTF1-AS1, DMTN, DMWD, DMXL1, DMXL2, DNA2, DNAAF1, DNAAF10, DNAAF19, DNAAF3, DNAAF4, DNAAF4-CCPG1, DNAAF5, DNAAF6, DNAAF8, DNAAF9, DNAH1, DNAH10, DNAH11,
DNAH14, DNAH2, DNAH3, DNAH7, DNAI1, DNAI3, DNAI4, DNAI7, DNAJA1, DNAJA2, DNAJA2-DT, DNAJA3, DNAJA4, DNAJA4-DT, DNAJB1, DNAJB11, DNAJB12, DNAJB13, DNAJB14, DNAJB2, DNAJB4, DNAJB5, DNAJB5-DT, DNAJB6, DNAJB9,
DNAJC1, DNAJC10, DNAJC11, DNAJC13, DNAJC14, DNAJC16, DNAJC17, DNAJC18, DNAJC19, DNAJC2, DNAJC21, DNAJC22, DNAJC24, DNAJC25, DNAJC25-GNG10, DNAJC27, DNAJC27-AS1, DNAJC28, DNAJC3, DNAJC3-DT, DNAJC30, DNAJC4, DNAJC5, DNAJC5B, DNAJC6,
DNAJC7, DNAJC8, DNAJC9, DNAJC9-AS1, DNAL1, DNAL4, DNALI1, DNASE1, DNASE1L1, DNASE1L2, DNASE2, DNER, DNLZ, DNM1, DNM1L, DNM2, DNMBP, DNMBP-AS1, DNMT1, DNMT3A, DNMT3B, DNMT3L, DNPEP, DNPEP-AS1, DNPH1,
DNTTIP1, DNTTIP2, DOC2A, DOCK1, DOCK11, DOCK3, DOCK4, DOCK5, DOCK6, DOCK7, DOCK7-DT, DOCK8, DOCK9, DOHH, DOK1, DOK4, DOK7, DOLK, DOLPP1, DONSON, DOP1A, DOP1B, DORIP1, DOT1L, DPAGT1,
DPCD, DPEP1, DPEP2, DPEP2NB, DPF1, DPF2, DPF3, DPH1, DPH2, DPH3, DPH5, DPH5-DT, DPH6, DPH6-DT, DPH7, DPM1, DPM2, DPM3, DPP3, DPP7, DPP8, DPP9, DPP9-AS1, DPPA2, DPY19L1,
DPY19L2, DPY19L2P2, DPY19L2P3, DPY19L3, DPY19L3-DT, DPY19L4, DPY30, DPYD, DPYSL2, DPYSL3, DPYSL5, DQX1, DR1, DRAM1, DRAM2, DRAP1, DRAXIN, DRC1, DRC10, DRC12, DRC2, DRC3, DRC4, DRC8, DRC9,
DRD1, DRD4, DRG1, DRG2, DRGX, DROSHA, DSC2, DSC3, DSCAML1, DSCC1, DSE, DSG2, DSG3, DSN1, DSP, DSP-AS1, DST, DSTN, DSTYK, DTD1, DTD2, DTL, DTNA, DTNB, DTNBP1,
DTWD1, DTWD2, DTX1, DTX3L, DTX4, DTYMK, DUBR, DUOXA1, DUS1L, DUS2, DUS3L, DUS4L, DUSP1, DUSP10, DUSP11, DUSP12, DUSP13B, DUSP14, DUSP15, DUSP16, DUSP18, DUSP2, DUSP22, DUSP23, DUSP28,
DUSP3, DUSP4, DUSP5, DUSP6, DUSP7, DUSP8, DUSP9, DUT, DUT-AS1, DUTP6, DVL1, DVL2, DVL3, DXO, DYM, DYNC1H1, DYNC1I1, DYNC1I2, DYNC1LI1, DYNC1LI2, DYNC1LI2-DT, DYNC2H1, DYNC2I1, DYNC2I2, DYNC2LI1,
DYNLL1, DYNLL2, DYNLL2-DT, DYNLRB1, DYNLRB2, DYNLT1, DYNLT2, DYNLT2B, DYNLT3, DYNLT4, DYRK1A, DYRK1B, DYRK2, DYRK3, DYRK3-AS1, DYRK4, DYSF, DZANK1, DZIP1, DZIP1L, DZIP3, E2F1, E2F2, E2F3, E2F4,
E2F5, E2F6, E2F7, E2F8, E4F1, EAF1, EAF2, EAPP, EARS2, EBAG9, EBF1, EBF3, EBF4, EBI3, EBLN3P, EBNA1BP2, EBP, EBPL, ECD, ECE1, ECE2, ECH1, ECHDC1, ECHDC2, ECHDC3,
ECHS1, ECI1, ECI1-AS1, ECI2, ECI2-DT, ECM1, ECPAS, ECSIT, ECT2, ECT2L, EDA, EDAR, EDARADD, EDC3, EDC4, EDDM13, EDEM1, EDEM2, EDEM3, EDF1, EDIL3, EDIL3-DT, EDN1, EDN2, EDNRA,
EDNRB, EDRF1, EDRF1-DT, EEA1, EED, EEF1A1, EEF1A1P23, EEF1A2, EEF1AKMT1, EEF1AKMT2, EEF1AKMT3, EEF1B2, EEF1D, EEF1E1, EEF1G, EEF2, EEF2K, EEF2KMT, EEFSEC, EEIG1, EEIG2, EEPD1, EFCAB10, EFCAB11, EFCAB12,
EFCAB13, EFCAB14, EFCAB6, EFCAB6-DT, EFCAB7, EFEMP2, EFHB, EFHC1, EFHD1, EFHD2, EFL1, EFNA1, EFNA3, EFNA4, EFNA4-EFNA3, EFNB1, EFNB2, EFNB3, EFR3A, EFR3B, EFS, EFTUD2, EGFL7, EGFLAM, EGFR,
EGILA, EGLN2, EGLN3, EGOT, EGR1, EGR2, EGR3, EHBP1, EHBP1-AS1, EHBP1L1, EHD1, EHD2, EHD3, EHD4, EHD4-AS1, EHF, EHHADH, EHMT1, EHMT2, EI24, EID1, EID2B, EIF1, EIF1AD, EIF1AX,
EIF1B, EIF2A, EIF2AK1, EIF2AK2, EIF2AK3, EIF2AK3-DT, EIF2AK4, EIF2B1, EIF2B2, EIF2B3, EIF2B4, EIF2B5, EIF2D, EIF2S1, EIF2S2, EIF2S3, EIF3A, EIF3B, EIF3D, EIF3E, EIF3F, EIF3G, EIF3H, EIF3I, EIF3J,
EIF3J-DT, EIF3K, EIF3L, EIF3M, EIF4A1, EIF4A2, EIF4A3, EIF4B, EIF4E, EIF4E1B, EIF4E2, EIF4E3, EIF4EBP1, EIF4EBP2, EIF4EBP3, EIF4ENIF1, EIF4G1, EIF4G2, EIF4G3, EIF4H, EIF5, EIF5A, EIF5A2, EIF5B, EIF6,
EIPR1, ELAC1, ELAC2, ELANE, ELAPOR1, ELAPOR2, ELAVL1, ELAVL2, ELF1, ELF2, ELF3, ELF4, ELFN1-AS1, ELK1, ELK3, ELK4, ELL, ELL2, ELL3, ELMO1, ELMO2, ELMO3, ELMOD2, ELMOD3, ELOA,
ELOA-AS1, ELOB, ELOC, ELOF1, ELOVL1, ELOVL2, ELOVL2-AS1, ELOVL3, ELOVL4, ELOVL5, ELOVL6, ELOVL7, ELP1, ELP2, ELP3, ELP4, ELP5, ELP6, EMB, EMBP1, EMC1, EMC1-AS1, EMC10, EMC2, EMC3,
EMC4, EMC6, EMC7, EMC8, EMC9, EMD, EME1, EME2, EMG1, EMG1-1, EMID1, EMILIN1, EMILIN2, EML1, EML2, EML2-AS1, EML3, EML4, EML4-AS1, EML5, EML6, EMP1, EMP2, EMP3, EMSY,
EMSY-DT, EMX1, EMX2, EMX2OS, EN1, EN2, EN2-DT, ENAH, ENC1, ENDOD1, ENDOG, ENDOU, ENDOV, ENG, ENGASE, ENHO, ENKD1, ENKUR, ENO1, ENO1-AS1, ENO2, ENO3, ENO4, ENOPH1, ENOSF1,
ENOX1, ENOX2, ENPP1, ENPP3, ENPP4, ENPP5, ENSA, ENSG00000004866, ENSG00000063587, ENSG00000064489, ENSG00000100101, ENSG00000105793, ENSG00000111671, ENSG00000111780, ENSG00000111850, ENSG00000112541, ENSG00000115239, ENSG00000116957, ENSG00000119812, ENSG00000120341, ENSG00000120709, ENSG00000124224, ENSG00000124593, ENSG00000126861, ENSG00000130703,
ENSG00000133961, ENSG00000137843, ENSG00000139323, ENSG00000140650, ENSG00000141858, ENSG00000141979, ENSG00000144455, ENSG00000144785, ENSG00000145075, ENSG00000145391, ENSG00000145979, ENSG00000148362, ENSG00000149557, ENSG00000151067, ENSG00000151327, ENSG00000152926, ENSG00000156273, ENSG00000158169, ENSG00000158747, ENSG00000159216, ENSG00000159239, ENSG00000163156, ENSG00000163602, ENSG00000164053, ENSG00000164393,
ENSG00000164616, ENSG00000165121, ENSG00000166104, ENSG00000166272, ENSG00000166848, ENSG00000167774, ENSG00000167807, ENSG00000168852, ENSG00000169093, ENSG00000170647, ENSG00000170919, ENSG00000171570, ENSG00000171714, ENSG00000172014, ENSG00000174840, ENSG00000175170, ENSG00000175841, ENSG00000176124, ENSG00000176700, ENSG00000176912, ENSG00000176998, ENSG00000177337, ENSG00000177738, ENSG00000177822, ENSG00000178636,
ENSG00000178882, ENSG00000179038, ENSG00000180071, ENSG00000180221, ENSG00000180385, ENSG00000180389, ENSG00000181135, ENSG00000181222, ENSG00000182057, ENSG00000182621, ENSG00000182814, ENSG00000183308, ENSG00000183674, ENSG00000184012, ENSG00000184220, ENSG00000185168, ENSG00000186184, ENSG00000186301, ENSG00000186448, ENSG00000186493, ENSG00000186854, ENSG00000187534, ENSG00000187695, ENSG00000187812, ENSG00000188002,
ENSG00000188086, ENSG00000188185, ENSG00000188223, ENSG00000188365, ENSG00000188765, ENSG00000196096, ENSG00000196295, ENSG00000196605, ENSG00000196656, ENSG00000196741, ENSG00000196826, ENSG00000196951, ENSG00000197099, ENSG00000197182, ENSG00000197536, ENSG00000197912, ENSG00000197943, ENSG00000198106, ENSG00000198211, ENSG00000198948, ENSG00000199975, ENSG00000200084, ENSG00000200304, ENSG00000202360, ENSG00000203321,
ENSG00000203441, ENSG00000203497, ENSG00000203546, ENSG00000203706, ENSG00000203709, ENSG00000203761, ENSG00000203804, ENSG00000204055, ENSG00000204060, ENSG00000204422, ENSG00000204528, ENSG00000204685, ENSG00000204709, ENSG00000204791, ENSG00000204860, ENSG00000205361, ENSG00000205534, ENSG00000205622, ENSG00000205794, ENSG00000205971, ENSG00000206120, ENSG00000206145, ENSG00000206417, ENSG00000206549, ENSG00000206828,
ENSG00000207922, ENSG00000212127, ENSG00000212978, ENSG00000213025, ENSG00000213160, ENSG00000213204, ENSG00000213228, ENSG00000213310, ENSG00000213594, ENSG00000213888, ENSG00000213904, ENSG00000213999, ENSG00000214145, ENSG00000214289, ENSG00000214347, ENSG00000214369, ENSG00000214433, ENSG00000214439, ENSG00000214559, ENSG00000214646, ENSG00000214759, ENSG00000214796, ENSG00000214826, ENSG00000214900, ENSG00000214999,
ENSG00000215067, ENSG00000215154, ENSG00000215158, ENSG00000215237, ENSG00000215440, ENSG00000215447, ENSG00000215464, ENSG00000215482, ENSG00000215483, ENSG00000215790, ENSG00000215838, ENSG00000215878, ENSG00000216621, ENSG00000216624, ENSG00000216775, ENSG00000217041, ENSG00000217643, ENSG00000217801, ENSG00000217862, ENSG00000218018, ENSG00000218586, ENSG00000218976, ENSG00000219992, ENSG00000219993, ENSG00000220412,
ENSG00000220804, ENSG00000221891, ENSG00000221961, ENSG00000221990, ENSG00000223039, ENSG00000223396, ENSG00000223398, ENSG00000223473, ENSG00000223475, ENSG00000223478, ENSG00000223485, ENSG00000223503, ENSG00000223508, ENSG00000223546, ENSG00000223635, ENSG00000223653, ENSG00000223669, ENSG00000223725, ENSG00000223734, ENSG00000223745, ENSG00000223751, ENSG00000223768, ENSG00000223782, ENSG00000223791, ENSG00000223797,
ENSG00000223799, ENSG00000223813, ENSG00000223935, ENSG00000224032, ENSG00000224043, ENSG00000224063, ENSG00000224086, ENSG00000224093, ENSG00000224157, ENSG00000224260, ENSG00000224277, ENSG00000224311, ENSG00000224321, ENSG00000224322, ENSG00000224358, ENSG00000224361, ENSG00000224407, ENSG00000224418, ENSG00000224441, ENSG00000224467, ENSG00000224505, ENSG00000224535, ENSG00000224579, ENSG00000224614, ENSG00000224616,
ENSG00000224647, ENSG00000224680, ENSG00000224713, ENSG00000224727, ENSG00000224758, ENSG00000224786, ENSG00000224897, ENSG00000224988, ENSG00000225039, ENSG00000225063, ENSG00000225138, ENSG00000225173, ENSG00000225205, ENSG00000225216, ENSG00000225398, ENSG00000225402, ENSG00000225407, ENSG00000225422, ENSG00000225446, ENSG00000225506, ENSG00000225511, ENSG00000225513, ENSG00000225521, ENSG00000225530, ENSG00000225675,
ENSG00000225720, ENSG00000225727, ENSG00000225742, ENSG00000225745, ENSG00000225760, ENSG00000225762, ENSG00000225806, ENSG00000225850, ENSG00000225864, ENSG00000225880, ENSG00000225931, ENSG00000225938, ENSG00000225969, ENSG00000225975, ENSG00000225978, ENSG00000225979, ENSG00000225981, ENSG00000226041, ENSG00000226074, ENSG00000226133, ENSG00000226193, ENSG00000226200, ENSG00000226239, ENSG00000226314, ENSG00000226330,
ENSG00000226386, ENSG00000226419, ENSG00000226435, ENSG00000226445, ENSG00000226472, ENSG00000226510, ENSG00000226580, ENSG00000226652, ENSG00000226659, ENSG00000226756, ENSG00000226803, ENSG00000226819, ENSG00000226853, ENSG00000226856, ENSG00000226864, ENSG00000226900, ENSG00000226912, ENSG00000226942, ENSG00000226944, ENSG00000226964, ENSG00000226965, ENSG00000227014, ENSG00000227036, ENSG00000227038, ENSG00000227110,
ENSG00000227141, ENSG00000227175, ENSG00000227236, ENSG00000227262, ENSG00000227307, ENSG00000227370, ENSG00000227398, ENSG00000227406, ENSG00000227438, ENSG00000227486, ENSG00000227492, ENSG00000227540, ENSG00000227543, ENSG00000227589, ENSG00000227634, ENSG00000227671, ENSG00000227702, ENSG00000227755, ENSG00000227773, ENSG00000227775, ENSG00000227790, ENSG00000227803, ENSG00000227946, ENSG00000227959, ENSG00000228015
